# ATP2A3

Organism: Homo sapiens
Source: miEAA, miRTarBase mature

microRNAs (23):
- hsa-miR-127-5p
- hsa-miR-1249-5p
- hsa-miR-4728-5p
- hsa-miR-6797-5p
- hsa-miR-6129
- hsa-miR-4441
- hsa-miR-6130
- hsa-miR-6883-5p
- hsa-miR-6731-5p
- hsa-miR-4510
- hsa-miR-6754-5p
- hsa-miR-6886-3p
- hsa-miR-1321
- hsa-miR-6785-5p
- hsa-miR-6127
- hsa-miR-8085
- hsa-miR-6133
- hsa-miR-149-3p
- hsa-miR-938
- hsa-miR-4739
- hsa-miR-4270
- hsa-miR-4756-5p
- hsa-miR-6760-5p
